GO term: meiotic nuclear division
Species: Homo sapiens
Database: Gene Ontology annotations
Description: One of the two nuclear divisions that occur as part of the meiotic cell cycle.
Identifier: GO:0140013
Synonyms: meiosis
Parent terms: is a nuclear division; is a meiotic cell cycle process
Child terms with annotated genes: meiosis I (113); male meiotic nuclear division (44); female meiotic nuclear division (26); meiotic chromosome segregation (68); meiotic spindle midzone assembly (1)
Aspect: biological process
Evidence codes: IEA electronic annotation; ISS sequence or structural similarity

Genes annotated directly (1):
- RAB24 (RAB24, member RAS oncogene family): involved in, ISS; IEA

Further genes annotated to more specific terms (150):
ANKLE1, ANKRD31, ASZ1, ATM, BAG6, BRCA2, BRDT, BRIP1, BRME1, BTBD18, C14orf39, C1orf146, CATSPERZ, CCNA1, CCNB1IP1, CENPS, CENPX, CNTD1, CYP26B1, DCAF13, DDB1, DDX4, DMC1, DNMT3L, EME1,
EME2, ERCC4, EREG, ESPL1, FANCD2, FANCM, FBXO47, FIGNL1, FIRRM, FMN2, FOXJ2, FOXJ3, GOLGA2, GSK3B, HFM1, HORMAD1, HORMAD2, HSF2BP, HSF5, HSPA2, IHO1, INCENP, ING2, KASH5, KCTD19,
KLHDC3, KNL1, M1AP, MAEL, MAJIN, MARF1, MEI1, MEI4, MEIKIN, MEIOB, MEIOC, MLH3, MND1, MOV10L1, MRE11, MSH4, MSH5, MUS81, MYBL1, NCAPH, NDC80, NUF2, ORC4, P3H4, PRDM9,
PSMC3IP, PTEN, PTTG1, PTTG2, PTTG3P, RAD21, RAD50, RAD51, RAD51B, RAD51C, RAD51D, RAD54B, RAD54L, RBM46, REC8, RMI1, RNF212, RNF212B, RPL10L, SFR1, SGO1, SGO2, SHCBP1L, SHOC1, SIRT7,
SKA1, SKA2, SKA3, SKP1, SLC25A31, SLC2A8, SLX4, SMC4, SPATA22, SPDYA, SPIDR, SPIRE1, SPIRE2, SPO11, STAG3, SUN1, SWI5, SYCE1, SYCE1L, SYCE2, SYCE3, SYCP1, SYCP2, SYCP3, TAF1L,
TDRD12, TDRD9, TDRKH, TERB1, TERB2, TESMIN, TEX11, TEX12, TEX14, TEX15, TEX19, TOP2A, TOP2B, TOP6BL, TRIM75, TRIP13, TUBB8, UBR2, WASHC5, WEE2, ZCWPW1, ZNF541, ZSCAN21, ZSWIM7, ZWINT
